Organism: Candida albicans SC5314
Source: Gene Ontology annotations
Aspect: biological process
Evidence codes: IBA biological aspect of ancestor

Genes annotated directly (1):
- CAALFM_C502070CA (RNA-binding ATPase activator): involved in, IBA

GO term: small-subunit processome assembly
The aggregation, arrangement and bonding together of proteins and RNA molecules to form a small-subunit processome.
Identifier: GO:0034462
Synonyms: small subunit processome assembly; SSU processome assembly
Parent terms: is a protein-RNA complex assembly; part of cytosolic small ribosomal subunit assembly
